NCOR1 (nuclear receptor corepressor 1)
Homo sapiens, RegNetwork

Targets (60):
ACTN2, AR, ATXN1, BCL6, C1D, CBFA2T2, CHD1, DACH1, DDX20, DHX30, DZIP3, ESR1, ESR2, ETS1, ETS2, G0S2, GPS2, HDAC3, HDAC5, HDAC9, HESX1, HEY2, HTT, IGF1, IGFBP3,
MECP2, MYBL2, NCOR1, NELFE, NR1D1, NR1D2, NR1H2, NR1H3, NR2E3, NR3C1, NR6A1, PDCD2, PHB1, PML, PPARA, PPARD, PPARG, PTMA, RARA, RBPJ, RUNX1T1, SAP30, SKI, SKIL, SNAI2,
SP1, SPEN, TBL1X, TBL1XR1, THRA, THRB, TXNRD2, ZBTB16, ZBTB33, ZMYND11
